Gene group: Ribosomal proteins
Species: Homo sapiens
Database: HGNC gene groups
Description: A ribosomal protein is any of the proteins that, in conjunction with rRNA, make up the ribosomal subunits involved in the cellular process of translation. A large part of the knowledge about these organic molecules has come from the study of E. coli ribosomes. Most ribosomal proteins have been isolated and specific antibodies have been produced. These, together with electronic microscopy and the use of certain reactives, have allowed for the determination of the topography of the proteins in the ribosome. E.coli, other bacteria and Archaea have a 30S small subunit and a 50S large subunit, whereas humans and yeasts have a 40S small subunit and a 60S large subunit.   Equivalent subunits are frequently numbered differently between bacteria, Archaea, yeasts and humans.
Identifier: HGNC group 1054
Child terms with annotated genes: Mitochondrial ribosomal proteins (MRP) (82); S ribosomal proteins (RPS) (35); L ribosomal proteins (RPL) (54)

Mitochondrial ribosomal proteins (MRP) (82):
AURKAIP1, CHCHD1, DAP3, GADD45GIP1, MRPL1, MRPL10, MRPL11, MRPL12, MRPL13, MRPL14, MRPL15, MRPL16, MRPL17, MRPL18, MRPL19, MRPL2, MRPL20, MRPL21, MRPL22, MRPL23, MRPL24, MRPL27, MRPL28, MRPL3, MRPL30,
MRPL32, MRPL33, MRPL34, MRPL35, MRPL36, MRPL37, MRPL38, MRPL39, MRPL4, MRPL40, MRPL41, MRPL42, MRPL43, MRPL44, MRPL45, MRPL46, MRPL47, MRPL48, MRPL49, MRPL50, MRPL51, MRPL52, MRPL53, MRPL54, MRPL55,
MRPL57, MRPL58, MRPL9, MRPS10, MRPS11, MRPS12, MRPS14, MRPS15, MRPS16, MRPS17, MRPS18A, MRPS18B, MRPS18C, MRPS2, MRPS21, MRPS22, MRPS23, MRPS24, MRPS25, MRPS26, MRPS27, MRPS28, MRPS30, MRPS31, MRPS33,
MRPS34, MRPS35, MRPS5, MRPS6, MRPS7, MRPS9, PTCD3

S ribosomal proteins (RPS) (35):
- RPS2 (ribosomal protein S2)
- RPS21 (ribosomal protein S21)
- RPS17 (ribosomal protein S17)
- RPS23 (ribosomal protein S23)
- RPS11 (ribosomal protein S11)
- RPS27 (ribosomal protein S27)
- RPS13 (ribosomal protein S13)
- RPS27A (ribosomal protein S27a)
- RPSA (ribosomal protein SA)
- RPS6 (ribosomal protein S6)
- RPS4Y2 (ribosomal protein S4 Y-linked 2)
- RPS20 (ribosomal protein S20)
- RPS12 (ribosomal protein S12)
- RPS4X (ribosomal protein S4 X-linked)
- RPS18 (ribosomal protein S18)
- RPS5 (ribosomal protein S5)
- RPS3 (ribosomal protein S3)
- RPS14 (ribosomal protein S14)
- RPS29 (ribosomal protein S29)
- RPS26 (ribosomal protein S26)
- RPS3A (ribosomal protein S3A)
- RPS4Y1 (ribosomal protein S4 Y-linked 1)
- RPS10 (ribosomal protein S10)
- RPS28 (ribosomal protein S28)
- RPS24 (ribosomal protein S24)
- FAU (FAU ubiquitin like and ribosomal protein S30 fusion)
- RPS27L (ribosomal protein S27 like)
- RPS19 (ribosomal protein S19)
- RPS7 (ribosomal protein S7)
- RPS25 (ribosomal protein S25)
- RPS9 (ribosomal protein S9)
- RPS16 (ribosomal protein S16)
- RPS15A (ribosomal protein S15a)
- RPS15 (ribosomal protein S15)
- RPS8 (ribosomal protein S8)

L ribosomal proteins (RPL) (54):
- RPLP2 (ribosomal protein lateral stalk subunit P2)
- UBA52 (ubiquitin A-52 residue ribosomal protein fusion product 1)
- RPL3L (ribosomal protein L3 like)
- RPL31 (ribosomal protein L31)
- RPL38 (ribosomal protein L38)
- RPL13A (ribosomal protein L13a)
- RPL12 (ribosomal protein L12)
- RPL18A (ribosomal protein L18a)
- RPL37 (ribosomal protein L37)
- RPL39L (ribosomal protein L39 like)
- RPL22L1 (ribosomal protein L22 like 1)
- RPL3 (ribosomal protein L3)
- RPL35 (ribosomal protein L35)
- RPL26L1 (ribosomal protein L26 like 1)
- RPL5 (ribosomal protein L5)
- RPL18 (ribosomal protein L18)
- RPL36AL (ribosomal protein L36a like)
- RPL34 (ribosomal protein L34)
- RPL11 (ribosomal protein L11)
- RPL15 (ribosomal protein L15)
- RPL10 (ribosomal protein L10)
- RPL8 (ribosomal protein L8)
- RPL9 (ribosomal protein L9)
- RPL7A (ribosomal protein L7a)
- RPL35A (ribosomal protein L35a)
- RPL39 (ribosomal protein L39)
- RPL23 (ribosomal protein L23)
- RPL36 (ribosomal protein L36)
- RPL32 (ribosomal protein L32)
- RPL10A (ribosomal protein L10a)
- RPL6 (ribosomal protein L6)
- RPL13 (ribosomal protein L13)
- RPL7L1 (ribosomal protein L7 like 1)
- RPL24 (ribosomal protein L24)
- RPLP1 (ribosomal protein lateral stalk subunit P1)
- RPL36A (ribosomal protein L36a)
- RPL21 (ribosomal protein L21)
- RPL28 (ribosomal protein L28)
- RPL27 (ribosomal protein L27)
- RPL14 (ribosomal protein L14)
- RPL29 (ribosomal protein L29)
- RPL10L (ribosomal protein L10 like)
- RPL26 (ribosomal protein L26)
- RPL41 (ribosomal protein L41)
- RPL27A (ribosomal protein L27a)
- RPL4 (ribosomal protein L4)
- RPL19 (ribosomal protein L19)
- RPL17 (ribosomal protein L17)
- RPL22 (ribosomal protein L22)
- RPL7 (ribosomal protein L7)
- RPL23A (ribosomal protein L23a)
- RPL37A (ribosomal protein L37a)
- RPL30 (ribosomal protein L30)
- RPLP0 (ribosomal protein lateral stalk subunit P0)
